# axon guidance receptor activity

Organism: Xenopus laevis
Source: Gene Ontology annotations
Aspect: molecular function
Evidence codes: IEA electronic annotation

Combining with an extracellular messenger and transmitting the signal from one side of the membrane to the other to results in a change in cellular activity involved in axon guidance.

Genes annotated directly (2):
- robo1.L (roundabout guidance receptor 1 L homeolog): enables, IEA
- robo1.S (roundabout guidance receptor 1 S homeolog): enables, IEA

Identifier: GO:0008046
Synonyms: receptor activity involved in axon guidance
Parent terms: is a transmembrane signaling receptor activity
